# IGF1R -> CEBPA/FOXO1A Signaling

Organism: Homo sapiens
Source: Enrichr library Elsevier Pathway Collection
Set type: genes taking part in a curated pathway
Resource: http://www.transgene.ru/disease-pathways/

Genes (9):
CEBPA, IGF1R, PDPK1, FOXO1, IRS1, AKT1, INS, IGF2, IGF1
